Relations of Homo sapiens ALDH6A1 in curated interaction databases, through Pathway Commons

ALDH6A1 interacts with ABRAXAS1 (IntAct/BioGRID) [PMID 28514442, 33961781]; ALDH2 (IntAct/BioGRID) [PMID 26186194, 28514442, 33961781]; ALDH4A1 (BioGRID) [PMID 26344197]; ALDH7A1 (BioGRID) [PMID 35831314]; ALDH8A1 (IntAct/BioGRID) [PMID 26186194, 28514442, 33961781]; ANXA7 (BioGRID) [PMID 35831314]; BEX4 (BioGRID) [PMID 33961781]; CLPP (BioGRID) [PMID 31056398, 32628020]; COX5B (BioGRID) [PMID 33961781]; CYP1A1 (BioGRID) [PMID 33961781]; DEFB136 (BioGRID) [PMID 33961781]; DUSP12 (BioGRID) [PMID 27432908]; ESR2 (BioGRID) [PMID 29509190]; FAH (BioGRID) [PMID 35831314]; FAHD1 (BioGRID) [PMID 33961781]; FAXC (BioGRID) [PMID 26344197]; GPI (BioGRID) [PMID 35831314]; GSTK1 (BioGRID) [PMID 26344197]; GYG2 (BioGRID) [PMID 26344197]; HIBADH (BioGRID) [PMID 26344197]; HIBCH (BioGRID) [PMID 26344197]; HOXC5 (BioGRID) [PMID 33961781]; HSPA8 (BioGRID) [PMID 32687490]; HSPE1 (BioGRID) [PMID 26344197]; INS (BioGRID) [PMID 32457219].
ALDH6A1 interacts with LAMP2 (IntAct/BioGRID) [PMID 28514442, 33961781]; LMO2 (BioGRID) [PMID 21988832]; MAPT (IntAct) [PMID 35063084]; NDUFS7 (IntAct/BioGRID) [PMID 24344204]; OGT (BioGRID) [PMID 32994395]; OR1D4 (BioGRID) [PMID 33961781]; PITPNB (BioGRID) [PMID 26344197]; POLG2 (IntAct/BioGRID) [PMID 28514442, 33961781]; PRKN (BioGRID) [PMID 35509820]; PTCD1 (BioGRID) [PMID 33961781]; RABIF (BioGRID) [PMID 33961781]; RBM39 (BioGRID) [PMID 28302793]; RPL35A (BioGRID) [PMID 33961781]; SPR (BioGRID) [PMID 26344197]; TKFC (BioGRID) [PMID 35831314]; TPI1 (BioGRID) [PMID 26344197]; TRIM67 (BioGRID) [PMID 36215168]; TRMT10C (IntAct) [PMID 18984158]; ZRANB1 (BioGRID) [PMID 35944360].